# 3-methylglutaconic aciduria type 3

Organism: Homo sapiens
Source: Alliance of Genome Resources disease annotations
Evidence codes: IAGP association of genotype and phenotype; IEA electronic annotation

A 3-methylglutaconic aciduria that has material basis in mutation in homozygous mutation in the OPA3 gene on chromosome 19q13.32.

Associated genes (1):
- OPA3 (outer mitochondrial membrane lipid metabolism regulator OPA3): implicated via orthology, IEA based on Opa3 (Mmu), opa3 (Dre) | implicated, IAGP

Identifier: DOID:0110004
Synonyms: 3-methylglutaconic aciduria, type III; autosomal recessive optic atrophy plus syndrome; autosomal recessive optic atrophy type 3; Costeff optic atrophy syndrome; Costeff syndrome; infantile optic atrophy with chorea and spastic paraplegia
Parent terms: is a autosomal recessive disease; is a 3-methylglutaconic aciduria; is a choreatic disease; is a hereditary spastic paraplegia; is a optic atrophy
